Organism: Homo sapiens
Source: miEAA, NPInter precursor

microRNAs (2):
- hsa-mir-206
- hsa-mir-29c

microRNA set: NONHSAG045485
